# abnormal retinal blood vessel morphology

Organism: Mus musculus (genes given as human orthologs)
Source: Harmonizome dataset MPO Gene-Phenotype Associations
Set type: phenotype
Association: gene-phenotype associations from phenotyping studies of knockout mice
Measurement: association by various assays depending on phenotype

any structural anomaly of the blood vessels supplying the retina (Mammalian Phenotype Ontology, MP_0010097)

Genes (14):
- ANGPTL4 (angiopoietin like 4)
- CBS (cystathionine beta-synthase)
- CRX (cone-rod homeobox)
- DOT1L (DOT1 like histone lysine methyltransferase)
- FGF10 (fibroblast growth factor 10)
- LAMA1 (laminin subunit alpha 1)
- NOS1AP (nitric oxide synthase 1 adaptor protein)
- NPHP4 (nephrocystin 4)
- NRP1 (neuropilin 1)
- PAX2 (paired box 2)
- PDE6B (phosphodiesterase 6B)
- PROM1 (prominin 1)
- ROM1 (retinal outer segment membrane protein 1)
- SIRT1 (sirtuin 1)

Link: http://www.informatics.jax.org/searches/Phat.cgi?id=MP:0010097
